# 291 min post first-cleavage Ce

Organism: Caenorhabditis elegans
Source: WormBase development annotations

The time period encompassing the 291st minute post first cleavage at 20 Centigrade with respect to Sulston's lineage tree.

Genes expressed at this stage: WBPaper00040986 (72):
alr-1, ama-1, attf-4, B0310.2, C25D7.10, C50F7.5, cdc-5L, ceh-16, ceh-21, ceh-32, ceh-36, ceh-41, ceh-43, cep-1, cnd-1, dhhc-10, die-1, dpy-31, dsl-1, eef-1A.1, egl-27, egl-5, elt-1, elt-6, eor-1,
F16B12.6, F21D5.9, fkh-4, gadr-1, ges-1, glp-1, lin-11, lin-26, lin-32, lin-39, lsy-27, mab-5, madf-10, mir-57, mnm-2, moe-3, myrf-2, nfyb-1, nhr-171, nhr-23, nhr-25, nhr-49, nhr-68, nhr-69, pal-1,
pbrm-1, pgp-3, pha-4, pros-1, R144.3, rad-54.L2, rbm-26, saeg-2, sdz-28, sma-9, sup-37, swsn-7, T22C8.3, tbx-11, tbx-8, tbx-9, tlp-1, tps-2, ttx-3, unc-130, vab-7, zip-8

Identifier: WBls:0000402
Parent terms: is a occurrent; is a C. elegans life stage occurring during enclosing embryo; part of enclosing embryo Ce
